Organism: Danio rerio
Source: FishEnrichr library Phenotype GeneRIF Predicted zscore
Set type: genes predicted for the term from their co-expression with genes already linked to it

Genes (111):
ackr3b, actc2, acvrl1, adgra2, ajuba, amotl2a, angptl2b, bmp10, boc, cav1, ccdc80, cdh2, cdh5, cdon, cemip2, cmlc1, cnn2, col18a1a, col1a1b, creb3l2, crip2, cxcl12b, cyp26b1, dtnba, dusp6,
ednraa, efnb2b, ehd1b, ephb4a, ephb4b, fbn3, fgf3, fgfr2, flncb, foxc1a, foxc1b, frem1b, fzd2, fzd7a, gas6, gata5, gata6, gli2a, gna12a, heg1, hes1, hspb11, hspb7, igf2b, il6st,
ism1, itga5, itga8, itgb1a, jam3b, jdp2b, kank2, kcnh6a, kdr, kdrl, klf6a, krt8, lama5, lamb1a, lfng, lrrc39, ltbp3, mcamb, mdka, mmp14a, mmp14b, mmp2, msna, msrb3, mustn1b,
mvp, myh10, mylk3, myo18ab, myo1cb, net1, nkx2-5, notch1b, notch3, nrarpa, pard6gb, pdgfra, plod1a, plxnb2a.1, popdc2, ppp2r3a, rnf207b, rock2a, s1pr1, sdc2, serpine1, slit3, smad1, sox9a, spry4,
tbx20, tbx5a, tgfb3, tnnt2a, trim63a, trpv4, unc45b, vclb, wls, yap1, zeb1b

Set: proteoglycan biosynthetic process
